immunodeficiency-centromeric instability-facial anomalies syndrome 2
Homo sapiens, Rat Genome Database disease ontology annotations

An immunodeficiency-centromeric instability-facial anomalies syndrome characterized by autosomal recessive inheritance, facial dysmorphism, immunoglobulin deficiency resulting in recurrent infections, and mental retardation that has material basis in homozygous or compound heterozygous mutation in the ZBTB24 gene on chromosome 6q21.

Identifier: DOID:0090009
Synonyms: ICF2; ICF syndrome 2; IMMUNODEFICIENCY-CENTROMERIC INSTABILITY-FACIAL ANOMALIES SYNDROME TYPE 2
Parent terms: is a immunodeficiency-centromeric instability-facial anomalies syndrome
Evidence codes: IAGP association of genotype and phenotype

Genes annotated directly (1):
- ZBTB24 (zinc finger and BTB domain containing 24): IAGP from ClinVar; IAGP from OMIM; IAGP from ClinVar PMID:16199547; 4 more
